# TG(22:5(4Z,7Z,10Z,13Z,16Z)/18:1(9Z)/22:5(7Z,10Z,13Z,16Z,19Z))

Organism: Homo sapiens
Source: Harmonizome dataset HMDB Metabolites of Enzymes
Set type: metabolite
Association: protein-metabolite associations by manual literature curation
Measurement: association by literature curation

Genes (34):
APOA1, APOA4, APOA5, APOB, APOC3, APOE, CD36, CEL, CES1, CETP, CPT1A, CPT1B, CPT2, DGAT1, DGAT2, LIPA, LIPC, LIPE, LIPF, LIPG, LPL, MGLL, MOGAT1, MOGAT2, MOGAT3,
MTTP, P4HB, PLB1, PNLIP, PNLIPRP1, PNLIPRP2, PNPLA3, PNPLA4, SLC27A1

Link: http://www.hmdb.ca/metabolites/HMDB54994
